lysophosphatidic acid acyltransferase activity
Homo sapiens, Harmonizome dataset GO Molecular Function Annotations 2025

Catalysis of the transfer of acyl groups from an acyl-CoA to lysophosphatidic acid to form phosphatidic acid. (Gene Ontology, GO_0042171)

Link: http://amigo.geneontology.org/amigo/term/GO:0042171
Set type: molecular function
Association: gene-molecular function associations from curated gene annotations
Measurement: association by literature curation

Genes (23):
ABHD4, ABHD5, ABHD8, AGPAT1, AGPAT2, AGPAT3, AGPAT4, AGPAT5, CRLS1, GPAT2, GPAT3, GPAT4, LCLAT1, LPCAT1, LPCAT2, LPCAT3, LPCAT4, LPGAT1, MBOAT1, MBOAT2, MBOAT7, PNPLA3, TAFAZZIN
